# KM12

Organism: Homo sapiens
Source: Harmonizome dataset BioGPS Cell Line Gene Expression Profiles
Set type: cell line
Association: gene-cell line associations by differential expression of gene across cell lines
Measurement: gene expression by microarray

Human colon carcinoma cell line. (BRENDA Tissue and Enzyme Source Ontology, BTO_0003172)

High expression (1019):
TESC, PI3, SLC37A1, KLK12, KRT6B, CNKSR1, AQP5, PLBD1, DOC2A, AGR2, DLG3, SPP2, CXCL3, TNFSF14, CNTNAP2, SPINK4, FA2H, NTRK1, DTX2, OVOL2, VSIG10, TFF2, CEACAM5, AHCYL2, CLDN10,
TNFRSF11A, HNF4A, TMC7, GAK, PLEKHG6, DCSTAMP, MLEC, QRSL1, MAPKAPK5, TAOK2, GIP, SNX29, CFP, SMPD2, GARNL3, VPS37B, UNC13B, SPAG1, MAP2K3, MORC2, TAS2R13, IRF3, GCN1, PREP, ETHE1,
SRSF9, HOXA6, LRRC1, LRIG1, PYGM, GATA6, PREX2, FERMT1, LAD1, ADAP1, FUT2, SLC6A20, GLB1L2, COL17A1, DSC2, H4C7, EHF, ZNF813, MUC5AC, TMEM63A, KCNJ3, CD209, PPARG, GLS2, FGF23,
ELF5, NTRK2, CDX1, PIWIL1, PCK1, TFF1, TFF3, TMPRSS2, ANO1, GPR35, UNC93A, GIPC2, HCRT, RBBP9, MTA2, COX6A1, SFTPB, KLF5, ATP1B1, ZNF232, TRPC7, TUB, GABRB2, MGAT4B, HDAC1,
EPB41L1, STRN3, LEFTY1, SNRPF, ALX4, NAB1, PLEK2, MC5R, VAPB, FBXO40, INPP1, ATP12A, CNMD, CALB1, LPCAT4, SLC35A3, TIMM13, SNRPD1, CTNNB1, CTBP2, CKMT2, DUSP21, HIF3A, KCNJ10, BCL2L14,
PCDH11X, GPR22, MINK1, POP1, OR2J2, RNF34, CABP1, CTSE, DLX6, CDH17, HSD17B2, LCN2, PRSS3, PRSS2, POF1B, STAP2, SPON1, RASSF1, B3GNT3, PLCH2, DSG3, GJB3, THRAP3, TRIM15, HDHD3,
THBS2, CEACAM6, PIP5K1B, SLCO1B3, KEL, THEM6, KLHL29, GPN3, OXT, RBPJL, ATP5F1D, CACNA1E, UBE2NL, KIF1C, GHSR, SDC4, BARX2, BAAT, SV2C, GUCY2D, SLK, STK16, IKZF3, MYOM1, SLC25A11,
TTLL12, EPCIP, DTX4, LRRC8B, LORICRIN, OR2J3, MPST, BAG1, ODF1, MUTYH, KRT8P12, RIDA, EDDM3B, CARMIL1, TOMM40, ARPC4, ZDHHC3, PCDHB1, UQCRB, BBLN, CCL1, RNF19B, NOC4L, EGOT, NUP37,
LMX1B, AHCY, TACC2, KCNK1, HYAL3, SLC16A1, HRH2, LIAS, DISC1, BCKDHB, RRP9, KRT37, NPPC, BAZ2B, S100P, CHMP2B, GALR2, TTC19, CCR2, SAG, IL1R2, LOC100507397, KCNMB1, SERPINB5, KRT33B,
P2RX6, LOC646934, APOC3, HMGCS2, SLC13A3, VILL, TRPM2, TCN1, GATM, PSTPIP1, MYL5, LGALS4, KRT76, RAB25, FGFR4, FCGBP, GRB7, TSPAN8, GPX2, ELN, GCNT3, GPA33, TACR1, TBC1D30, MYO5C,
SRSF6, ZC3H12A, CANT1, ATAD3A, OR2C1, CXCL1, FAM110D, MUC3B, HAL, OSTF1, LY75, DIRAS2, CRYBB2, PLS1, ADAM18, SLITRK2, LLGL2, ADISSP, CD5L, COX16, SCLY, CRYGA, HDHD5, HNRNPUL2, LSM4,
C1orf159, MAPK4, MISP, EXOSC4, DIAPH2-AS1, SF3A2, STK39, LOC441601, ST8SIA2, RNF126, LDLR, SSTR1, RS1, PURG, XRCC3, TCOF1, PYY, MLNR, GRIP1, NPM3, MBL1P, CPNE7, CNGA1, MANSC1, JPH2,
CROCCP3, REEP4, CYP2C19, RPS19, CDX4, AHSA1, GRM5, TCP1, SART3, ABCG4, POLL, H4C13, ACYP1, LSR, RGS11, CALY, TECR, CHPT1, HCK, ACD, GRIN2A, MUC3A, DELEC1, OSR2, XK,
DUX4L8, IQGAP2, PLA2G4A, CEACAM3, SEC14L4, TMC5, OTUB2, BSPRY, TNS4, NT5DC3, IL22RA1, GRHL2, PTPRT, PGCKA1, ARHGAP6, CDKL1, LAMA3, SLC1A1, SEMA4G, HOXC11, OPRPN, OR1D2, EXPH5, CSF3, PPA2,
KIR2DL4, GRM3, KRT9, CES1P1, KRT36, GADD45G, TRDV3, SLC5A4, POP5, OMG, DDT, CD55, LYZ, KIAA0040, AZU1, PUS1, GUCA2B, EIF4A2, FKRP, SF3B5, CLEC1A, KCNN4, F12, HNRNPL, PRG2,
KRT12, GFM1, MCF2, KCNAB3, CCNK, TRPV5, SLC25A30, SH3YL1, NSUN7, POLD3, MAP3K20, PKP3, TNIK, OR1A1, SERPINB1, TOMM34, PRMT1, FAM66D, PLPP2, KRT2, GRK1, SLC5A1, ENTPD2, CYC1, ZG16,
RPL23, HNRNPA0, TNFSF11, KRT4, SPATA6L, MUC16, BPNT1, RBM47, HSPE1, FGD2, MYH2, LTF, RDH11, MYH11, MRPL2, DNAI1, ARF6, EIF2S2, ARL6IP4, BMP3, TTC22, GMDS, NEUROD1, SIRT6, ANXA11,
NEUROG1, PTGES2, ETS2, POLR3B, DUSP4, XCL1, R3HDM4, OR51E2, UBE2N, EPB41L2, ESRRA, IFNG, LMNB2, SLC1A7, NBEAL2, PYGB, DPEP2, TMPO, NTRK3, AP5M1, PLCB3, CLUL1, SLC12A2, COPG1, SLC1A6,
PRKCI, NFX1, COMP, DHRS9, CLDN7, WDR43, EYA3, AP1M2, SSX7, PDE10A, ANKS1B, SOSTDC1, CEMIP, MUC13, CCL20, HS3ST1, FUT4, RARRES1, PRKX, ASGR2, BMP4, LGR5, FOXA1, USH1C, BCL11B,
TOX3, NTNG1, SAV1, CIDEA, CTAGE1, LRIT1, BCCIP, KIF26B, PHC2, OR10H2, NOC2L, S100G, GUCA1A, MGAT5, RAPGEF5, TUBGCP2, ATXN3L, VWA7, ATP13A1, LOC100131510, LRBA, CD207, TNNI1, DYNLT3, IDH2,
SPINT1, KIF1B, PPP3CA, HLA-DQB2, EPCAM, HSPBP1, PRPS1L1, GSN-AS1, NRTN, SP4, LCN1, ITGA6, COL19A1, CELA3B, CPA1, DOCK6, LY6G6E, SAFB2, ATF7IP2, BOP1, THOP1, ZNF510, C1orf105, TGM1, F2RL3,
LOC220077, IL21, MSH4, COQ8B, FOXH1, TOB2, RAVER2, PARD6B, MRPL11, TST, DHRS7B, GYPE, FGF8, COX6C, AVPR2, LFNG, TCF7L2, PRO2964, TBC1D31, DCPS, DYRK1B, BPY2, PLEKHJ1, MRPL23, PRDM8,
IL12RB1, CEP83, PRAMEF11, KLF1, OSBPL2, GATAD2A, ENOPH1, GJB5, HSD3B1, DSPP, HAND2, PRPF39, NDUFB3, GSS, TRBV10-2, RPL8, FARSA, CRCT1, SIDT1, WDR18, AOPEP, SEC14L5, SCNN1A, TREH, THPO,
CLEC5A, ABCG2, PROSER1, GALNT12, UQCRC1, SCRIB, SLC9A7, NANOG, KIAA1661, CXCL2, BBOX1, DSCC1, GALNT3, CRX, SCGB1D1, LRP5L, TELO2, HPD, RAB40AL, CLDN17, IL20RA, GNAT3, TNK2, MRPS10, ABCA11P,
FXYD3, RNF126P1, IGKC, SAA3P, CNNM4, TUBBP5, TINAGL1, INSR, ZNF222, FOS, FCHO1, S100A14, ZNF16, CLDN3, PLEKHA6, PROM1, TMPRSS4, DDC, HLA-DQA1, FOXA2, SPINT3, PRSS12, SLC6A11, SLC8A1, CYP2C9,
MRPS35, ZMPSTE24, PPY, HEATR3, AGO2, KCNE5, HADH, ZBTB7A, PPBPP2, TRPC2, NKX6-1, CADM4, KRT31, CYP2D6, EFNA2, RHCG, CIAPIN1, RAMP1, ALOX5, KIAA0087, BCL2L11, CERS6, CD320, TUBA8, SLC12A5,
UPB1, ATP5ME, HAND2-AS1, CST8, SYCE1L, DDX54, H2AC4, MIR600HG, XPNPEP1, TSSK1B, PLA2G2E, SLC28A3, GABRA3, LILRB5, SPRR2C, ASAP1-IT1, S1PR2, H3C7, TP73, GABRG2, ACSL5, CRYBA4, CACNA1F, CYP7B1, MYO1D,
SIX5, KCNK7, ARHGAP10, MIR622, RLIG1, DGCR6L, CSHL1, AMPD1, ACAA1, ZWILCH, NUDT4, CCL8, DEFA4, ABHD3, IAPP, TNNI3K, KRT84, CYP46A1, DNMT3L, ZNF408, HNRNPA3P1, PSPN, FZD5, CD101, TTC38,
ADAMTS6, PRG3, CRP, PRELID3B, IKZF4, MIIP, H2AX, PCDHA2, SLC39A2, TAS2R8, MCCC2, LAG3, MYL11, ATG10, REXO4, KCNA10, IFNW1, NTN3, IGSF6, FOXE3, RAB3A, IFNA21, GPR37L1, CDK5RAP1, EIF5A,
CEP164, HGC6.3, TXK, SSTR5, BIN2, TMEM62, CRISP2, HCAR3, SLC22A3, CDC42EP1, TNMD, STRN4, EDA2R, RNLS, MS4A3, APAF1, B4GALT1, MMP26, SERPINB10, CYP11A1, REM1, SOX1, ACKR1, PAGE1, KLK10,
H4C11, FBP1, TESPA1, CDC50B, LCK, ARHGEF16, ELMO3, PGAP4, LIPG, PYCR3, PTPRH, TUFM, PCDHA10, DUS1L, DPP4, GCA, TRHR, HSD11B2, XAB2, CRYBA2, HCN4, RARS2, IL22, GNAO1, SORD,
PTCH2, DUOX2, UPK3A, CDKN2AIP, PROC, CYP4A11, SIGMAR1, CEACAM7, SATB1, APCS, KALRN, STATH, RBM10, SLC52A2, KCNG2, SNRPA1, COL4A4, DHRS1, CNTN2, SUCLA2, ETFB, AKR7A3, PPY2P, CDC42EP2, GATA1,
HMMR, MYH7B, HIPK1, AOAH, HAO1, SPATA1, AHR, NDUFS7, IGHMBP2, TYROBP, PMM2, DKKL1, ZFP36L2, STAB1, ATP4B, LILRA3, REG3A, C19orf73, LHX5, MLXIP, GLP2R, FRAT1, AHSG, COQ9, ABHD11,
ARHGAP26, BTF3P11, IMPG1, PPP1CC, SLC27A2, CACNG3, PRR15L, MPPED1, USP19, LOC100507630, PELI1, NHLH2, SHANK1, ACVR2A, MTNR1A, BTNL2, CBLC, LY6H, HOMER1, PSMD9, CYP4A22, EML2, GCLC, CTDSPL, ELF3,
GSC2, NPY5R, PACRG, ELAPOR1, OR2W1, DSG2, PDE8B, GPR75, APLNR, COLQ, CYP4B1, ZC3H4, SYN1, ALLC, LGMN, TECTA, HRG, LRAT, LGALS13, LAMA1, HOXC8, E2F2, NADSYN1, PYY2, SLCO4A1,
SERPINC1, LLPH, TAS2R4, IGFBP2, UMOD, SMPX, IFNGR1, DENND6B, GNLY, HMBS, PRRG4, SLC29A2, CLDN4, ZC2HC1C, SH2D3A, EPHB4, SGK2, OR3A2, TNK1, CCDC40, PDIA4, FAM216A, MLC1, ADAMDEC1, ZNF140,
PTGS2, NDC1, MYB, PRSS1, MALL, BMP7, VSNL1, EPHA1, SOD3, ATP2C2, VIL1, SLC68A1, C4BPB, DDX51, CORO2A, ATP8A1, IRF8, KCNQ2, CHEK2, TJP3, ACP6, ELAC1, ANXA10, EPB41L5, SLC9A3,
EPHX3, GPR25, CYP4F8, PERP, SYCP1, TAAR3P, SLC49A3, ADGRV1, HTN1, MECR, HOXB8, MAGEL2, HOXA5, SLC17A6, DCLK2, GRIN2D, SDS, ITPK1, KLF3, CLEC1B, MXD1, MTHFR, FAM204A, FBXO46, RBM14,
APRT, ASPA, LRRC19, AGER, ATP13A2, SRPK3, PLEKHA1, LIMS3, LINC00115, TOE1, GCK, WRAP73, IBTK, TLX2, SLC18A3, SLC12A1, PLCL2, IRF2, DKK4, GSTT4, PEBP1, NANS, RBM38, KLHDC4, IL19,
SLC25A42, GLOD4, COQ3, ST3GAL4, POLR2K, PCSK7, TRAP1, TSBP1, TPD52L2, DLEC1, ORM1, AGXT, RSPH14, CBLN1, RIT2, BCAT2, RUVBL1, GFUS, JMJD7, DDX4, KLRB1, HTR1E, NDUFB6, ZCCHC8, BIK,
FBXL8, RXFP3, CRYBB3, TREX2, PMCHL1, MRPS18C, ENTR1, HCG9, NCLN, CDKL5, B3GNT2, HSD17B10, RFPL1S, TAF7L, SMARCD2, VSTM4, HK3, SYNPO2L, KIF22

Low expression (362):
HSPH1, ZNF274, IGF2R, RRAGC, TMCO1, MAGED1, FARS2, C8ORF60, CLDND1, C6orf62, KLHL7, RANBP9, LOC440434, TSPAN31, RDX, VAPA, SNTA1, SEC22B, DDX24, IKBKG, TDP2, TXNDC9, PHF1, E2F3, CSTPP1,
RHOQ, PUDP, MON2, TEX30, TMEM14B, MCUR1, RALBP1, ARMCX3, SLC5A3, DYNC1LI2, ARMCX6, YPEL5, RIPK1, PAQR6, PRKACB, EXOC3, SPG21, APOBEC3C, SMAP1, MARCHF6, BTN2A1, FMR1, PPP1R11, PKIG, VPS39,
SNAPC1, GSTP1, C10orf88, FLOT1, SLC35E1, PIGB, AHDC1, RNMT, SH3BGRL, DKFZP586I1420, RPP30, RAD50, MLF1, EPM2AIP1, KPNA1, FTO, VPS35L, GAMT, TRAM1, RNF115, HLA-A, FICD, DHX32, THOC1, TCEAL9,
NME7, MYO1C, SKIC3, SCMH1, METRN, PSMB4, NUP153, YIPF5, METTL4, EGLN1, TUG1, SPIN1, NOTCH2NLA, TMEM127, SLC25A36, ARL2BP, MSN, EMC3, MARF1, SGSH, LGALS1, RAX, HLTF, RAB3GAP2, AFF4,
NELFE, TECPR2, CHMP1B, MLH1, STX16, TRIM38, HLA-G, STAC, NXPH3, BNIP3, HDGFL3, SLC35A5, PRP4K, PXDC1, MAP7D1, SEPTIN7, WIPI2, SOAT1, NAPG, PEA15, VPS41, MYH10, BEX3, RNGTT, PDE4C,
VAMP7, CETN2, H2BC5, GOLT1B, MAPK10, TMEM43, EIF4G2, VPS52, USP14, SNRPC, PALS2, SLC47A1, PRRX2, CA5A, CHST10, SEC31A, SDHC, WDFY3, ZNF512B, TLX3, AKR1B1, IFT57, LYRM2, CTSL, RIT1,
CDK13, NR3C1, BCAR3, DYNC1I2, ICE1, CDYL, PC, SENP5, MAGED2, SNTB2, BHLHE40, IRF9, IER3IP1, SSR1, RAP2A, ATRX, POT1, SLF2, TPGS2, STC2, TUBA1A, FERMT2, ATP2B4, CPA3, PJA1,
GBE1, EDN1, MPP1, MSH6, HLA-F, MGC2889, H2BC6, WSB1, DSTYK, PTEN, TMBIM4, MORC3, GALNT14, PMM1, PURA, KANK2, ARID5A, RSRP1, MTREX, NLK, ASIC2, ADM2, GNA13, OSTM1, MCFD2,
KMT5B, CTNS, PLOD2, PMS2P1, ARSA, IPO9, PIK3C3, FBXL4, SNRNP27, ACOT13, PHC1, SEC14L1, CGRRF1, CHST5, OAZ2, GNB5, HLA-C, CDC27, CTF1, ZMIZ1, ENTPD4, TBC1D5, CUL4B, GALNT11, TAFAZZIN,
DUSP3, BRD3OS, NDRG1, USP25, CDC16, STAT3, KLF10, TSPAN4, BCAP29, HOMER3, PRTN3, DENND5A, FKBP14, CAP2, AMZ2, SNHG32, ARHGEF17, MKLN1, MST1, CEP63, BCKDK, BICD2, CTDSP2, TOM1, SMAD2,
RAB6B, EMP3, HPCAL1, BNIP2, IPO7, DDX27, DNAJB6, GEMIN7, ATRN, MARK4, ATF2, RTL8C, MAP4K1, IGF2BP3, RHOB, HSPA13, TOR1A, RGL2, SNAPC2, GTF2H5, QKI, SNN, TRPM8, NRAS, PHTF2,
MEF2A, S100A13, VPS13B, AGK, POFUT2, DNMT3A, TNPO1, NUDT3, SMARCA1, PBXIP1, FAM8A1, TSC22D3, BTK, WASHC4, FADS3, SIRPA, CGGBP1, CALU, TUBD1, RNF14, KRTAP5-9, FBXO11, TCF7L1, WDR46, CZIB,
FAM110B, CRYZL1, AKT3, SYNGR3, SKIC2, RAB32, MMP14, DNAJB2, AGO1, COPS8, PPP4R1, ANKFY1, FADS1, MEIS3P1, MTRR, SPAG16, TSPO2, TFPT, OR10J1, TMEM243, TNS2, ATM, TNFRSF13B, TP53BP1, MAT2A,
NFAT5, OBSL1, KPNA3, NAE1, MALT1, PRR11, ARIH1, PPP1R14D, GPRC5B, MICB, TWSG1, FAM114A1, LNPEP, ILRUN, KCNA1, KRT10, TUBB, ADCY9, CLDN15, TAF11, RECQL, CROT, TRIM68, LAPTM4B, SLC6A7,
ECEL1, VAV1, KDM3A, CNTNAP1, KDM5A, CBR1, DENND2B, NGRN, NDUFS6, BRD9, SYDE1, THEMIS2
